# PMC8384902-mmc7.xlsx-190 ASCL1 Direct activated-Unnamed 1 ASCL1

Organism: Homo sapiens
Source: Enrichr library Rummagene transcription factors
Set type: gene sets mined from supplementary tables of open-access papers
Resource: https://rummagene.com/

Genes (186):
RNF183, RAB30, TFEB, B3GNT8, TAMALIN, LFNG, SLC67A2, DUSP4, PROX1, KCNJ11, HSD11B2, ASCL1, HOXA4, SLC7A4, PPP1R1B, CA5A, PLEKHG5, MFSD2A, GSE1, SCGN, HS6ST1, DMPK, ACER2, NUF2, UBE2QL1,
LIFR, SOCS4, PAM, NXPH4, B3GNT5, LAT2, PRR15L, SPIN4, EPHX1, PI4K2B, TUBB4B, PPFIBP1, RGS16, C1QTNF1, NTHL1, SLC66A3, RASSF6, BCL2, IRAK1, MGME1, ACSF3, TMEM184A, CORO2A, JAG2, HES6,
RAB26, ZBTB18, NAV2, RAD1, INSM1, S1PR2, NEB, DLL3, PTP4A3, CLDN3, GAS2L3, KCNH6, SOCS5, MAP6D1, HES1, DBH, TGFB2, MS4A8, NDRG1, GFI1, MPG, H2AZ2, MTMR12, OTUD4, GCNT1,
RNF186, STEAP3, SDK2, ANO9, TMEM51, ABLIM2, HEPACAM2, PIK3R3, KIF19, SLC7A5, MYCLP1, ANKRD65, IGFBP5, TRIQK, LIMS1, NOL4, SCNN1A, GRAMD2A, AHNAK, CBFA2T2, RIMS3, ABHD10, LRATD2, TBL1XR1, SVIP,
SOX13, ZBTB7B, BTBD17, SP6, TTYH2, CEP250, KCNB2, CLDN9, MUC1, LARGE2, GCK, PITPNM2, INPPL1, HIPK3, INHBE, TNK2, PNPO, GOLM1, CYBA, SINHCAF, ASF1B, SYT4, ID1, VWA1, DDC,
NR4A1, FOXA2, NECTIN1, NRTN, ADIPOR1, VWA5B2, GGCT, BLCAP, TP53INP1, BTBD3, GRP, MYCL, DDRGK1, ZDHHC21, CPE, CRACDL, SEC11C, KDM1B, DAGLA, FCGRT, KLF13, KRT7, DLL4, RHBDF1, REEP3,
FAM163B, NHERF2, UBE2J1, TMEM132A, PBK, HPSE, LZTS3, SEC14L1, DLL1, SNCAIP, GPRC5B, MYO7A, NEURL1B, NR0B2, ARC, KRT15, ID2, EXOC3, TRIM9, GRIK3, SIK1, ABHD2, KRT80, SLC23A2, KCNN4,
UNC5B, SOX1, IER5L, GADD45G, ETS2, ROCK1, TFF3, WNT9A, ADGRG1, NCALD, PTAR1

Study: PMC8384902
